Ursus americanus: curated Gene Ontology annotations
Source: UniProt-GOA
Evidence codes: ISS sequence or structural similarity

NADH dehydrogenase (ubiquinone) activity (molecular function, GO:0008137)
- MT-ND4L (NADH-ubiquinone oxidoreductase chain 4L): enables, ISS

gap junction hemi-channel activity (molecular function, GO:0055077)
- GJA1 (Gap junction alpha-1 protein): enables, ISS

microtubule-based transport (biological process, GO:0099111)
- GJA1: involved in, ISS

negative regulation of cell growth (biological process, GO:0030308)
- GJA1: involved in, ISS

anchoring junction (cellular component, GO:0070161)
- GJA1: located in, ISS

apical plasma membrane (cellular component, GO:0016324)
- GJA1: located in, ISS

cell junction (cellular component, GO:0030054)
- GJA1: located in, ISS

connexin complex (cellular component, GO:0005922)
- GJA1: part of, ISS

endoplasmic reticulum (cellular component, GO:0005783)
- GJA1: located in, ISS

gap junction (cellular component, GO:0005921)
- GJA1: located in, ISS

intercalated disc (cellular component, GO:0014704)
- GJA1: located in, ISS

mitochondrial inner membrane (cellular component, GO:0005743)
- MT-CYB (Cytochrome b): located in, ISS
- MT-ND4L: located in, ISS

mitochondrion (cellular component, GO:0005739)
- GJA1: located in, ISS

plasma membrane (cellular component, GO:0005886)
- GJA1: located in, ISS

respiratory chain complex I (cellular component, GO:0045271)
- MT-ND4L: part of, ISS
